# purine nucleobase metabolic process

Organism: Candidozyma auris
Source: Gene Ontology annotations
Aspect: biological process
Evidence codes: IEA electronic annotation

The chemical reactions and pathways involving purine nucleobases, one of the two classes of nitrogen-containing ring compounds found in DNA and RNA, which include adenine and guanine.

Genes annotated directly (2):
- B9J08_005067: acts upstream of or within, IEA
- CJI97_005152: acts upstream of or within, IEA

Further genes annotated to more specific terms (9):
- B9J08_001606
- B9J08_002290
- B9J08_002994
- B9J08_003867
- B9J08_005123
- CJI97_001704
- CJI97_001833
- CJI97_003933
- MET6 (5-methyltetrahydropteroyltriglutamate-homocysteine S-methyltransferase)

Identifier: GO:0006144
Synonyms: purine base metabolic process; purine base metabolism
Parent terms: is a nucleobase metabolic process; is a purine-containing compound metabolic process
Child terms with annotated genes: purine nucleobase catabolic process (1); purine nucleobase biosynthetic process (8); adenine metabolic process (4); xanthine metabolic process (1)
